Gene list: gst
Species: Homo sapiens
Database: Harmonizome dataset Phosphosite Textmining Biological Term Annotations
Set type: biological term
Association: protein-biological term associations by occurrence of biological term in abstracts of publications describing phosphosite on protein
Measurement: association by text-mining

Genes (90):
ACACA AIRE AKT1 APBB2 ARHGAP35 ATF1 BCAR1 BCR BRSK2 CABYR CACNA1D CAMK2A CBL CDC7 CDK16 CRK CSF2RB CSNK1D CSNK2B CTNNB1 DCD DNM1 EEF1A1 EEF1D EGFR
ELAVL1 ERBB2 FOXO1 FOXO3 FOXO4 GABRB3 GABRG2 GJA1 GRID2 GRIN2A GRIN2B GRM3 GSK3A GSK3B GSTA4 HDAC4 IGF1R IL2RB INCA1 KCND2 KCNJ12 KCNN4 KIT KLC1 KLF5
LBR LTB4R2 MAP2K1 MIP MITF MYBL2 NFE2L2 NOS3 NPR3 NR4A2 OPRM1 PDGFRB PI4KB PIMREG PLCG1 POU5F1 PPP1R14A PPP1R1A PPP1R3A PPP2CA PRKCB RACK1 RAF1 RPS3 RPS6
RPS6KA1 SCN5A SLBP SNAPIN SNCA STAT1 STAT3 SULT4A1 TFAP2A TP53 TUBB TUBB3 UBXN1 VDAC1 WWOX
